Organism: Homo sapiens
Source: ChEA3 tissue library, innate immunity
Content: genes co-expressed with the factor in samples of this tissue

Co-expressed genes (300):
ZNF493 RPS20P22 PDE6A AGGF1P8 ZNF470 FXYD3 RP1-283E3.4 ZSCAN12 LRRC74B CSPG4P12 SNTG1 POLN EML6 RP11-452D2.2 ZNF382 ZNF33B AC011330.5 RPS2P45 RP11-345P4.6 ZNF599 SLCO1A2 BBIP1 MARK2P4 DNAJC22 MRPS17P1
ZNF419 SYNE2 FKBP9P1 ARID2 ZNF329 ZBTB37 SERPINA10 ICA1L SLC35E2A HID1 LARGE1 MORN3 RIMKLA ELAPOR1 LDHAL6A ELF3 ZNF8 MRPL42 EYS ZNF778 ZNF440 EFCAB6 RP11-339B9.1 CTD-2192J16.17 ZNF37BP
RP3-449O17.1 RP11-648O15.1 DNAH14 KIR3DX1 DYDC1 CYP2B6 SENP7 HUNK PACRGL FUT2BP GLRA3 ZNF471 GLRA1 SACK1F BRWD1 TMEM40 CTCFL RIPPLY3 MDH1B ACSM2B MS4A10 NOL9 ZNF626 CYP3A43 TTPAL
ABHD1 SCNN1A HSD11B1L ATP10B RP11-551L14.4 LRIG2 DLEU1 USHBP1 DIPK2B MIXL1 AC016712.1 RTKN2 LMBR1 CCL16 RYR3 ASPA GUSBP2 SLC35D4 ZNF429 CDH7 LGI1 DDX50P1 ELOCP33 ERVMER34-1 RP11-111M22.2
TERB2 LIPE NUP54 RNF222 SIAH3 ZNF483 CWF19L2 KLC3 MAPDA C2orf81 EPPIN MISO1 RP11-444E17.6 PPIL6 ZNF793 ACSBG1 CCDC158 ELK4 RPSAP36 IGKJ5 ZNF114 NHLRC2 ZNF568 RP11-163E9.1 RPGRIP1L
CORIN ADAMTS6 SCAI B3GALT5 CNGA1 CEP104 POPDC1 RP11-226E21.4 SVOP ZNF225 OFCC1 SSBP2 UNC80 NME7 VRTN ZNF439 SGSM1 TUNAR CSTPP1 TGIF2 CDH12 ZYG11A CCDC180 MAPKAPK5 SLC38A1
CTD-2207O23.12 KCNA7 AC012454.4 CCDC32 ZNF587 PCDHB11 ZNF570 FAM227A OPRD1 TAMM41 PLIN5 OAZ3 CYB5R5 DISP2 ZMAT1 PATJ RP11-402K9.1 ZNF157 RASSF6 FOXL2NB HYKK RDH16 CFAP221 ADAM29 ZNF680
CIMIP5 AL132640.1 GPR83 PPP1R13L TMEM232 MEIOC ATP1A4 ZNF595 PKD2L2 ZNF273 EFCAB3 ZNF660 MBD5 AC025335.1 NPAP1 ZRANB3 ZNF714 CDKL5 SLC71A3P CRIPTO TERF1 SPIRE2 ZFP14 APPBP2 PLA2G4D
GTF2IRD2 ZNF347 TERB1 VPS13B GHR ABCC13 ZNF814 AP002962.1 ZNF677 PLPP2 CRYZL1 KIF27 PGBD1 ACSM3 CTA-313A17.2 FILIP1 AGO3 ZMYM1 TSHZ2 ZNF678 LRRC2 SLC2A11 AP4M1 SUCLG2P4 C9orf78
ABRAXAS1 FABP2 ZNF566 ESRRG NOX4 IGKJ4 ZNF785 ROCK1P1 C6orf141 KB-1027C11.4 TTC17 CTD-2026D20.3 PUS7L ZNF891 PRKN SLC25A42 AMER3 ZNF726 ZNF766 DNAH10OS RMDN1 NEK10 XKR5 GALR1 IGKJ3
SPATA21 GLB1L3 ZNF665 SLC34A2 NRIP2 ZNF675 PCDHA4 CDH15 TLL2 ODF2L LRAT ZNF490 CCDC38 BTBD7P1 CTD-2554C21.2 RNFT2 THAP5 PAEP FRMD1 EFHC1 PSMD10P1 NXPE3 HSD17B2 ASCC1 MTND5P19
CLEC3A ZNF542P C12orf42 LLNLR-285B5.1 AGXT PRKD1 EGFL8 LCLAT1 CFAP97D1 PLEKHS1 CD160 ADGRD2 AL353662.1 NPAP1P2 RGN TIGD1 RP11-737O24.3 COA1 ZNF544 PLA2G2C ZNF70 SMIM31 BCO1 KRABD5 FGF13

Transcription factor: ZNF549 (zinc finger protein 549)
